MPO Gene-Phenotype Associations
Organism: Mus musculus (genes given as human orthologs)
Source: Harmonizome
observed phenotypes of transgenic mice collected from mouse phenotyping studies

increased testicular teratoma incidence: DND1, KITLG, COP1, TP53
lateral prostate gland hypoplasia: NKX3-1
  underdevelopment or reduced size, usually due to a reduced number of cells, in the lateral lobe of the prostate (Mammalian Phenotype Ontology, MP_0000660)
decreased circulating ferritin level: CCKBR, PCMT1, UMOD
  reduced concentration in the blood of ferritin, a ubiquitous intracellular protein that stores iron and releases it in a controlled fashion; some ferritin is also found in the blood and is measured in tests for overall iron levels, anemia and chronic diseases (Mammalian Phenotype Ontology, MP_0011891)
long hair: FGF5, HMGA2
  increased average length of the coat hairs (Mammalian Phenotype Ontology, MP_0002881)
absent pp cells: INSM1
  absence of the polygonal pancreatic polypeptide producing cells in the islets of Langerhans in the pancreas (Mammalian Phenotype Ontology, MP_0009187)
abnormal intrahepatic bile duct morphology: FOXM1, PKHD1
  any structural anomaly of the passages within the liver for the conveyance of bile (Mammalian Phenotype Ontology, MP_0009497)
pharynx hypoplasia: NKX2-5, TBX1
  underdevelopment or reduced size, usually due to a reduced number of cells, of the passage between the mouth and the posterior nares and the larynx and esophagus (Mammalian Phenotype Ontology, MP_0004555)
brain aneurysm: SUFU
increased circulating erythropoietin level: ANK1, ATP4A, EDN2, EPAS1
  greater blood concentration of a sialic acid-containing glycoprotein hormone that enhances erythropoiesis and participates in wound healing; it is formed in the kidney and liver and can be detected in plasma and urine (Mammalian Phenotype Ontology, MP_0011285)
absent nephron: FGFRL1, GFRA1
  complete absence of functional filtering units in the kidney (Mammalian Phenotype Ontology, MP_0011292)
absent gonial bone: EDNRA, FGFR1, NKX3-2, PITX1, PRRX1
  absence of the investing bone that normally lies on the surface of the malleus (Mammalian Phenotype Ontology, MP_0008381)
absent transitional stage b cells: TNFRSF13C
  absence of immature B cells of an intermediate stage between the pre-B cell stage and the mature naive stage; transitional B cells express surface immunoglobulin, and are subject to the process of B cell selection (Mammalian Phenotype Ontology, MP_0008216)
absent hypodermis muscle layer: FGFR2
  absence of the skeletal muscle layer in the superficial fascia (Mammalian Phenotype Ontology, MP_0011158)
rheumatoid arthritis: IL1RN, IL6ST, PTGER4, PTPN6, TNF, ZAP70
  An arthritis that is an autoimmune disease which attacks healthy cells and tissue located_in joint. (Human Disease Ontology, DOID_7148)
decreased uterine fat pad weight: CEBPB, FABP2, PLA2G1B
  less than average weight of the encapsulated adipose tissue associated with the uterus (Mammalian Phenotype Ontology, MP_0009307)
abnormal myofibroblast differentiation: NBEAL2
  anomaly in the process in which a relatively unspecialized cell acquires specialized features of a myofibroblast, a cell that has characteristics of both a fibroblast cell and a smooth muscle cell and is reportedly capable of secreting IL-1beta, IL-6, and TNF-alpha (Mammalian Phenotype Ontology, MP_0012196)
ovarian follicular cyst: ADRM1, ESR1, HSF2, TBPL2
  a sac filled with fluid that may develop when the structure containing the egg fails to break open at the time of ovulation (Mammalian Phenotype Ontology, MP_0009444)
abnormal urine hormone level: ACE, AGT, CRH, CYP11B2, PDE8B, SIRT1
  any change in the urine amount of any of the chemical substances that have specific regulatory effects on the activity of a certain organ or organs (Mammalian Phenotype Ontology, MP_0011538)
abnormal brain copper level: ATOX1, ATP7A, ATP7B, PRNP, SLC31A1
  an anomaly in the amount of copper present in brain tissue (Mammalian Phenotype Ontology, MP_0011213)
abnormal memory b cell differentiation: CR2, FCAMR, PTGS2
  atypical production of or inability to produce distinctly differentiated long-lived B cells that are readily activated upon reencounter of an antigenic determinant; memory B cells differentiate from antigen-activated B cells which have been selected for expression of higher affinity immunoglobulin (Mammalian Phenotype Ontology, MP_0008095)
abnormal adrenal gland weight: CRH, KISS1R, WWOX
  abnormal weight of the pair of endocrine glands located above the kidney that are responsible for steroid hormone secretion from the cortex and neurotransmitter (such as epinephrine and norepinephrine) secretion from the medulla (Mammalian Phenotype Ontology, MP_0012689)
increased circulating interferon-beta level: MMP9, USP21
  increase in the amount in the blood of one of the type I interferons produced by fibroblasts in response to stimulation by live or inactivated virus or by double-stranded RNA with antiviral, antiproliferative, and immunomodulating activity (Mammalian Phenotype Ontology, MP_0008575)
high mean erythrocyte cell number: AGTR1, KIT, SLC11A2
  greater than average numbers of red blood cells (Mammalian Phenotype Ontology, MP_0002593)
abnormal circulating glutamate dehydrogenase level: ZMPSTE24
  any anomaly in the concentration in the blood of the enzymes which catalyze the reaction of L-glutamate, water and NAD+, producing alpha-ketoglutarate, ammonia, and NADH (Mammalian Phenotype Ontology, MP_0011008)
abnormal lateral corticospinal tract morphology: ANK2
  any structural anomaly of the large bundle of corticospinal motor fibers that cross the midline at the pyramidal decussation and descend in the dorsal half of the lateral funiculus; the lateral corticospinal tract controls movement of contralateral limbs (Mammalian Phenotype Ontology, MP_0009683)
absent spleen white pulp: DCK, DIAPH1, IL2RG, SLC37A4, TRAF6
  absence of the parenchymatous tissue of the spleen that surrounds splenic blood vessels, consists of compact masses of lymphatic cells and is where foreign material removed from the blood is used to initiate an immune reaction that results in the production of antibodies (Mammalian Phenotype Ontology, MP_0005046)
abnormal conjunctiva goblet cell morphology: MUC5AC, NFKBIZ, NRTN
  any structural anomaly of a goblet cell that is part of the epithelium of the conjunctiva, and is the source of tear mucins which are secreted from it (Mammalian Phenotype Ontology, MP_0012164)
abnormal schwann cell precursor morphology: ERBB2, ERBB3, NRG1
  any structural anomaly of the progenitors of cells that sheath the axons of the peripheral nervous system (Mammalian Phenotype Ontology, MP_0004074)
decreased liver copper level: ATOX1, ATP7A, ATP7B
  a reduced amount of copper in the liver tissue compared to controls (Mammalian Phenotype Ontology, MP_0003067)
decreased blood uric acid level: CEBPD, DLL1, OIT3, PITX3, XDH
